GO term: initiator methionyl aminopeptidase activity
Species: Drosophila melanogaster
Database: Gene Ontology annotations
Description: Catalysis of the release of N-terminal initiator methionine from peptides.
Identifier: GO:0004239
Parent terms: is a aminopeptidase activity
Aspect: molecular function
Evidence codes: IEA electronic annotation; ISS sequence or structural similarity

Genes annotated directly (4):
- CG5188 (uncharacterized protein): enables, IEA
- CG13630 (uncharacterized protein): enables, IEA
- CG33108 (uncharacterized protein): enables, ISS
- und (uninitiated): enables, IEA
